increased CD4-positive, alpha-beta T cell number
Mus musculus, Mouse Genome Informatics, Mammalian Phenotype annotations of single-gene genotypes

greater number of the subset of T lymphocytes that carry the CD4 marker, recognize intravesicular peptides bound to MHC class-II molecules, and turn on antibody production

Identifier: MP:0008074
Synonyms: increased CD4+ T cell number; increased CD4-positive T cell number
Parent terms: is a abnormal CD4-positive, alpha-beta T cell number; is a increased alpha-beta T cell number
Child terms with annotated genes: increased T-helper 1 cell number (17); increased T-helper 2 cell number (12); increased CD4-positive, CD25-positive, alpha-beta regulatory T cell number (33); increased T follicular helper cell number (7); increased T-helper 17 cell number (14); increased CD4-positive, alpha-beta memory T cell number (58); increased KLRG1+ CD4 alpha-beta T cell number (4)

Genes whose perturbation gives this phenotype (142):
- 2810408A11Rik (RIKEN cDNA 2810408A11 gene): 2810408A11Rik<tm1a(EUCOMM)Wtsi>/2810408A11Rik<tm1a(EUCOMM)Wtsi>
- Abcg1 (ATP binding cassette subfamily G member 1): Abcg1<tm1Dgen>/Abcg1<tm1Dgen> PMID:18322240
- Acsl3 (acyl-CoA synthetase long-chain family member 3): Acsl3<Gt(OST148301)Lex>/Acsl3<Gt(OST148301)Lex>
- Adrm1 (adhesion regulating molecule 1 26S proteasome ubiquitin receptor): Adrm1<Gt(OST128063)Lex>/Adrm1<Gt(OST128063)Lex> PMID:21048919
- Agtpbp1 (ATP/GTP binding protein 1): Agtpbp1<atms>/Agtpbp1<atms> PMID:12787314
- Akap9 (A kinase anchor protein 9): Akap9<tm1a(KOMP)Wtsi>/Akap9<+> PMID:24652767
- Anpep (alanyl aminopeptidase, membrane): Anpep<tm1.1Lsha>/Anpep<tm1.1Lsha> PMID:20430777
- Apoe (apolipoprotein E): Apoe<tm1Unc>/Apoe<tm1Unc> PMID:17296788
- Arhgef1 (Rho guanine nucleotide exchange factor 1): Arhgef1<tm1a(EUCOMM)Wtsi>/Arhgef1<tm1a(EUCOMM)Wtsi>
- Bcl10 (B cell leukemia/lymphoma 10): Bcl10<m1Btlr>/Bcl10<m1Btlr>
- Bcl2l11 (BCL2 like 11): Bcl2l11<tm1.1Ast>/Bcl2l11<tm1.1Ast> PMID:10576740; Bcl2l11<tm3Rjd>/Bcl2l11<tm3Rjd> PMID:19841067; Bcl2l11<tm1.1Ast>/Bcl2l11<tm1.1Ast> PMID:19841067
- Bhlhe40 (basic helix-loop-helix family, member e40): Bhlhe40<tm1Tan>/Bhlhe40<tm1Tan> PMID:11668339
- Blnk (B cell linker): Blnk<m1Btlr>/Blnk<m1Btlr>
- Brd2 (bromodomain containing 2): Brd2<em1(IMPC)Wtsi>/Brd2<+>
- Btk (Bruton agammaglobulinemia tyrosine kinase): Btk<tm1a(EUCOMM)Hmgu>/Y
- Card11 (caspase recruitment domain family, member 11): Card11<tm1Xav>/Card11<tm1Xav> PMID:16751370; Card11<M7Btlr>/Card11<M7Btlr>; Card11<m8Btlr>/Card11<m8Btlr>; 1 more
- Cbfb (core binding factor beta): Cbfb<tm2.1Spe>/Cbfb<tm2.1Spe> PMID:16940420; Cbfb<tm1Spe>/Cbfb<tm2.1Spe> PMID:16940420
- Cblif (cobalamin binding intrinsic factor): Cblif<tm1a(KOMP)Wtsi>/Cblif<tm1a(KOMP)Wtsi> PMID:27329747
- Ccl2 (C-C motif chemokine ligand 2): Ccl2<tm1Rol>/Ccl2<tm1Rol> PMID:11257138
- Ccr7 (C-C motif chemokine receptor 7): Ccr7<tm1Rfor>/Ccr7<tm1Rfor> PMID:10520991
- Cd28 (CD28 antigen): Cd28<tm1a(EUCOMM)Hmgu>/Cd28<tm1a(EUCOMM)Hmgu>
- Cd40lg (CD40 ligand): Cd40lg<tm1Flv>/Cd40lg<tm1Flv> PMID:7882172
- Cd48 (CD48 antigen): Cd48<tm1Rsr>/Cd48<tm1Rsr> PMID:9927686
- Cd59a (CD59a antigen): Cd59a<tm1Bpm>/Cd59a<tm1Bpm> PMID:17429844
- Cd79b (CD79B antigen): Cd79b<m1Btlr>/Cd79b<m1Btlr>
- Cd8b1 (CD8 subunit beta 1): Cd8b1<M1Btlr>/Cd8b1<M1Btlr>; Cd8b1<M1Btlr>/Cd8b1<+>; Cd8b1<m2Btlr>/Cd8b1<m2Btlr>
- Cdk6 (cyclin dependent kinase 6): Cdk6<tm1Phin>/Cdk6<tm1Phin> PMID:21508411; Cdk6<tm2.1Phin>/Cdk6<tm2.1Phin> PMID:21508411; Cdk6<tm3.1Phin>/Cdk6<tm3.1Phin> PMID:21508411; 1 more
- Cdkn2a (cyclin dependent kinase inhibitor 2A): Cdkn2a<tm2.1Rdp>/Cdkn2a<tm2.1Rdp> PMID:11544531
- Chd2 (chromodomain helicase DNA binding protein 2): Chd2<Gt(RRBO46)Byg>/Chd2<+> PMID:19137022
- Ciita (class II transactivator): Ciita<tm1Ccum>/Ciita<tm1Ccum> PMID:9164958
- Clec4g (C-type lectin domain family 4, member g): Clec4g<tm1.1Fhe>/Clec4g<tm1.1Fhe> PMID:19632227
- Clock (clock circadian regulator): Clock<em1(IMPC)Ccpcz>/Clock<em1(IMPC)Ccpcz>
- Cog6 (component of oligomeric golgi complex 6): Cog6<tm1a(EUCOMM)Wtsi>/Cog6<tm1a(EUCOMM)Wtsi>
- Col10a1 (collagen, type X, alpha 1): Col10a1<tm1Bhr>/Col10a1<tm1Bhr> PMID:10811836
- Col3a1 (collagen, type III, alpha 1): Col3a1<m1Btlr>/Col3a1<m1Btlr>
- Crtam (cytotoxic and regulatory T cell molecule): Crtam<tm1Achn>/Crtam<tm1Achn> PMID:18329370
- Dcaf15 (DDB1 and CUL4 associated factor 15): Dcaf15<tm1a(EUCOMM)Hmgu>/Dcaf15<tm1a(EUCOMM)Hmgu>
- Dnajc11 (DnaJ heat shock protein family (Hsp40) member C11): Dnajc11<spc>/Dnajc11<spc> PMID:25111180
- Dnajc3 (DnaJ heat shock protein family (Hsp40) member C3): Dnajc3<m1Btlr>/Dnajc3<m1Btlr>
- Dock8 (dedicator of cytokinesis 8): Dock8<m4Btlr>/Dock8<m4Btlr>
- Dph6 (diphthamine biosynthesis 6): Dph6<tm1a(KOMP)Wtsi>/Dph6<tm1a(KOMP)Wtsi>
- Dpp4 (dipeptidylpeptidase 4): Dpp4<tm1(DPP4)Vlcg>/? PMID:27795435
- Duoxa2 (dual oxidase maturation factor 2): Duoxa2<tm1b(KOMP)Wtsi>/Duoxa2<tm1b(KOMP)Wtsi>
- Dusp4 (dual specificity phosphatase 4): Dusp4<Gt(XG164)Byg>/Dusp4<Gt(XG164)Byg> PMID:22101742
- E2f1 (E2F transcription factor 1): E2f1<tm1Meg>/E2f1<tm1Meg> PMID:8653790
- Ebf1 (early B cell factor 1): Ebf1<m1Btlr>/Ebf1<m1Btlr>; Ebf1<m2Btlr>/Ebf1<m2Btlr>; Ebf1<M3Btlr>/Ebf1<M3Btlr>; 2 more
- Fnip1 (folliculin interacting protein 1): Fnip1<m2Btlr>/Fnip1<m2Btlr>
- Foxp2 (forkhead box P2): Foxp2<tm2.2Woen>/Foxp2<+> PMID:19490899
- Foxp3 (forkhead box P3): Foxp3<tm1Tch>/Y PMID:16275384
- Gimap1 (GTPase, IMAP family member 1): Gimap1<m1Btlr>/Gimap1<m1Btlr>
- Gmds (GDP-mannose 4, 6-dehydratase): Gmds<tm1a(KOMP)Wtsi>/Gmds<tm1a(KOMP)Wtsi>
- Grap (GRB2-related adaptor protein): Grap<tm1Gsf>/Grap<tm1Gsf> PMID:11971956
- H2-Ab1 (histocompatibility 2, class II antigen A, beta 1): H2-Ab1<b-tm1Doi>/H2-Ab1<b-tm1Doi> PMID:9164958; H2-Ab1<bm12>/H2-Ab1<bm12> PMID:8388689
- H2-K1 (histocompatibility 2, K1, K region): H2-K1<b-tm1Bpe>/H2-K1<b-tm1Bpe> PMID:10229092
- H2-Oa (histocompatibility 2, O region alpha locus): H2-Oa<tm1Dma>/H2-Oa<tm1Dma> PMID:11069069
- Havcr1 (hepatitis A virus cellular receptor 1): Havcr1<tm1Kuch>/Havcr1<tm1Kuch> PMID:22773818
- Hcn2 (hyperpolarization-activated, cyclic nucleotide-gated K+ 2): Hcn2<m1Btlr>/Hcn2<m1Btlr>
- Ifnar1 (interferon (alpha and beta) receptor 1): Ifnar1<tm1Agt>/Ifnar1<tm1Agt> PMID:26867177
- Ikzf1 (IKAROS family zinc finger 1): Ikzf1<m1Btlr>/Ikzf1<m1Btlr>
- Il10 (interleukin 10): Il10<tm1Cgn>/Il10<tm1Cgn> PMID:8770874
- Il13ra1 (interleukin 13 receptor, alpha 1): Il13ra1<tm1Twy>/Y PMID:18066066
- Il15ra (interleukin 15 receptor, alpha chain): Il15ra<tm1.1Nsl>/Il15ra<tm1.1Nsl> PMID:11777964
- Il17ra (interleukin 17 receptor A): Il17ra<tm1.2Kurs>/Il17ra<tm1.2Kurs> PMID:22951726
- Il1r2 (interleukin 1 receptor, type II): Il1r2<tm1.2Mchc>/Il1r2<tm1.2Mchc> PMID:38329807
- Il2 (interleukin 2): Il2<tm1Hor>/Il2<tm1Hor> PMID:7589128; Il2<tm1Hor>/Il2<tm1Hor> PMID:16709807
- Il2rb (interleukin 2 receptor, beta chain): Il2rb<tm1Mak>/Il2rb<tm1Mak> PMID:7770771; Il2rb<M3Btlr>/Il2rb<M3Btlr>
- Il36g (interleukin 36G): Il36g<tm1Lex>/Il36g<tm1Lex> PMID:28327619
- Il6st (interleukin 6 signal transducer): Il6st<tm1Thir>/Il6st<tm1Thir> PMID:10661409
- Irf1 (interferon regulatory factor 1): Irf1<tm1Mak>/Irf1<tm1Mak> PMID:8402903; Irf1<m2Btlr>/Irf1<m2Btlr>; Irf1<M3Btlr>/Irf1<M3Btlr>
- Irf8 (interferon regulatory factor 8): Irf8<m2Btlr>/Irf8<m2Btlr>
- Itgal (integrin alpha L): Itgal<tm1Hogg>/Itgal<tm1Hogg> PMID:10224287
- Jak3 (Janus kinase 3): Jak3<tm1Flv>/Jak3<tm1Flv> PMID:8887051; Jak3<M1Pgrs>/Jak3<M1Pgrs> PMID:22363534; Jak3<m4Btlr>/Jak3<m4Btlr>; 1 more
- Klhl6 (kelch-like 6): Klhl6<m1Btlr>/Klhl6<m1Btlr>; Klhl6<m2Btlr>/Klhl6<m2Btlr>; Klhl6<M3Btlr>/Klhl6<M3Btlr>; 3 more
- Lag3 (lymphocyte-activation gene 3): Lag3<tm1Doi>/Lag3<tm1Doi> PMID:15100286
- Lat (linker for activation of T cells): Lat<tm1.1Mal>/Lat<tm1.1Mal> PMID:12065839
- Lgals2 (lectin, galactose-binding, soluble 2): Lgals2<tm1.1Cfg>/Lgals2<tm1.1Cfg> PMID:23118208
- Map4k5 (mitogen-activated protein kinase kinase kinase kinase 5): Map4k5<Gt(OST218153)Lex>/Map4k5<Gt(OST218153)Lex>
- Mdm4 (MDM4 regulator of p53): Mdm4<m1Btlr>/Mdm4<m1Btlr>; Mdm4<m2Btlr>/Mdm4<m2Btlr>
- Mirc14: Mirc14<tm1.2Czc>/Mirc14<tm1.2Czc> PMID:22916024; Mirc14<tm1.1Ankr>/Mirc14<tm1.1Ankr> PMID:23589855
- Mpg (N-methylpurine-DNA glycosylase): Mpg<tm1Rhe>/Mpg<tm1Rhe> PMID:11463841
- Mpp1 (membrane protein, palmitoylated): Mpp1<em1(IMPC)Ccpcz>/Mpp1<em1(IMPC)Ccpcz>
- Mtor (mechanistic target of rapamycin kinase): Mtor<tm1Lgm>/Mtor<tm1Lgm> PMID:21079150
- Ncoa3 (nuclear receptor coactivator 3): Ncoa3<tm1Jxu>/Ncoa3<tm1Jxu> PMID:16675958
- Nedd4 (neural precursor cell expressed, developmentally down-regulated 4): Nedd4<Gt(XA209)Byg>/Nedd4<Gt(XA209)Byg> PMID:18931680; Nedd4<Gt(XB398)Byg>/Nedd4<Gt(XB398)Byg> PMID:18931680
- Nek8 (NIMA (never in mitosis gene a)-related expressed kinase 8): Nek8<m1Btlr>/Nek8<m1Btlr>
- Nfkb2 (nuclear factor of kappa light polypeptide gene enhancer in B cells 2, p49/p100): Nfkb2<tm2Brv>/Nfkb2<tm2Brv> PMID:9432976; Nfkb2<Lym1>/Nfkb2<Lym1> PMID:18025196; Nfkb2<m3Btlr>/Nfkb2<m3Btlr>; 1 more
- Nod2 (nucleotide-binding oligomerization domain containing 2): Nod2<tm1Jhgt>/Nod2<tm1Jhgt> PMID:17565376
- Npy1r (neuropeptide Y receptor Y1): Npy1r<tm1.1Wpg>/Npy1r<tm1.1Wpg> PMID:16330815
- Pdcd1lg2 (programmed cell death 1 ligand 2): Pdcd1lg2<tm3Shr>/Pdcd1lg2<tm3Shr> PMID:16606670
- Pepd (peptidase D): Pepd<tm1a(KOMP)Wtsi>/Pepd<tm1a(KOMP)Wtsi>
- Pi4ka (phosphatidylinositol 4-kinase alpha): Pi4ka<m2Btlr>/Pi4ka<m2Btlr>
- Pik3c2a (phosphatidylinositol-4-phosphate 3-kinase catalytic subunit type 2 alpha): Pik3c2a<Gt(OST288105)Lex>/Pik3c2a<Gt(OST288105)Lex> PMID:20974805
- Pip4k2c (phosphatidylinositol-5-phosphate 4-kinase, type II, gamma): Pip4k2c<tm1b(KOMP)Wtsi>/Pip4k2c<tm1b(KOMP)Wtsi> PMID:27313209
- Pitx3 (paired-like homeodomain transcription factor 3): Pitx3<eyl>/Pitx3<eyl> PMID:20033184
- Pla2g2d (phospholipase A2, group IID): Pla2g2d<tm1.1Mhg>/Pla2g2d<tm1.1Mhg> PMID:23690440
- Ppm1d (protein phosphatase 1D magnesium-dependent, delta isoform): Ppm1d<tm1Lad>/Ppm1d<tm1Lad> PMID:11809801
- Ppp5c (protein phosphatase 5, catalytic subunit): Ppp5c<tm1a(EUCOMM)Wtsi>/Ppp5c<tm1a(EUCOMM)Wtsi> PMID:24652767
- Prkcb (protein kinase C, beta): Prkcb<M4Btlr>/Prkcb<M4Btlr>
- Prkch (protein kinase C, eta): Prkch<tm1.2Gasc>/Prkch<tm1.2Gasc> PMID:22155788
- Prkdc (protein kinase, DNA activated, catalytic polypeptide): Prkdc<m5Btlr>/Prkdc<m5Btlr>; Prkdc<m6Btlr>/Prkdc<m6Btlr>; Prkdc<M8Btlr>/Prkdc<M8Btlr>; 1 more
- Prmt3 (protein arginine N-methyltransferase 3): Prmt3<tm1a(EUCOMM)Wtsi>/Prmt3<tm1a(EUCOMM)Wtsi> PMID:24652767
- Psmb11 (proteasome (prosome, macropain) subunit, beta type, 11): Psmb11<em1(IMPC)Ccpcz>/Psmb11<em1(IMPC)Ccpcz>
- Pstpip1 (proline-serine-threonine phosphatase-interacting protein 1): Pstpip1<em1(IMPC)Ccpcz>/Pstpip1<em1(IMPC)Ccpcz>
- Ptgdr (prostaglandin D receptor): Ptgdr<tm1Sna>/Ptgdr<tm1Sna> PMID:28630327
- Ptpn22 (protein tyrosine phosphatase, non-receptor type 22 (lymphoid)): Ptpn22<tm1.1Kas>/Ptpn22<tm1.1Kas> PMID:21841778
- Rc3h1 (RING CCCH (C3H) domains 1): Rc3h1<san>/Rc3h1<san> PMID:23451046; Rc3h1<tm1.2Cgv>/Rc3h1<san> PMID:23583642
- Rel (Rel proto-oncogene, NFKB subunit): Rel<M1Btlr>/Rel<M1Btlr>; Rel<M1Btlr>/Rel<+>
- Rgs3 (regulator of G-protein signaling 3): Rgs3<tm1Ndul>/Rgs3<tm1Ndul> PMID:24077945
- Rinl (Ras and Rab interactor-like): Rinl<tm1.1Boun>/Rinl<tm1.1Boun> PMID:37703004
- Rras (RAS oncogene related): Rras<Gt(OST24882)Lex>/Rras<Gt(OST24882)Lex>
- Runx1 (runt related transcription factor 1): Runx1<tm1Toku>/Runx1<tm1Toku> PMID:14504086
- Rwdd1 (RWD domain containing 1): Rwdd1<tm1b(KOMP)Wtsi>/Rwdd1<tm1b(KOMP)Wtsi>
- S1pr1 (sphingosine-1-phosphate receptor 1): S1pr1<tm1.1Thla>/S1pr1<tm1.1Thla> PMID:20584883
- Scarf1 (scavenger receptor class F, member 1): Scarf1<tm1Tkms>/Scarf1<tm1Tkms> PMID:23892722
- Sgpl1 (sphingosine phosphate lyase 1): Sgpl1<Gt(OST58278)Lex>/Sgpl1<Gt(OST58278)Lex> PMID:19119317
- Slc1a5 (solute carrier family 1 (neutral amino acid transporter), member 5): Slc1a5<tm1Tac>/Slc1a5<tm1Tac> PMID:24792914
- Slc39a3 (solute carrier family 39 (zinc transporter), member 3): Slc39a3<tm1Gka>/Slc39a3<tm1Gka> PMID:15964816
- Smcr8 (Smith-Magenis syndrome chromosome region, candidate 8 homolog (human)): Smcr8<em2Btlr>/Smcr8<em2Btlr> PMID:30442666; Smcr8<em1Btlr>/Smcr8<em1Btlr> PMID:30442666
- Spns2 (SPNS lysolipid transporter 2, sphingosine-1-phosphate): Spns2<tm1.2Nmoc>/Spns2<tm1.2Nmoc> PMID:22406534; Spns2<tm1b(KOMP)Wtsi>/Spns2<tm1b(KOMP)Wtsi> PMID:22664872; Spns2<tm1a(KOMP)Wtsi>/Spns2<tm1a(KOMP)Wtsi> PMID:22664872
- Spta1 (spectrin alpha, erythrocytic 1): Spta1<sph-ha>/Spta1<sph-ha> PMID:1934076
- Stat1 (signal transducer and activator of transcription 1): Stat1<m4Btlr>/Stat1<m4Btlr>; Stat1<m5Btlr>/Stat1<m5Btlr>
- Stk17b (serine/threonine kinase 17b (apoptosis-inducing)): Stk17b<tm1Hed>/Stk17b<tm1Hed> PMID:15589167
- Syk (spleen tyrosine kinase): Syk<tm2.1(ZAP70)Fkfr>/Syk<tm2.1(ZAP70)Fkfr> PMID:22728826
- Tap2 (transporter 2, ATP-binding cassette, sub-family B (MDR/TAP)): Tap2<m2Btlr>/Tap2<m2Btlr>; Tap2<m3Btlr>/Tap2<m3Btlr>; Tap2<M4Btlr>/Tap2<M4Btlr>
- Tg (thyroglobulin): Tg<m4Btlr>/Tg<m4Btlr>
- Tgfb1 (transforming growth factor, beta 1): Tgfb1<tm1Doe>/Tgfb1<tm1Doe> PMID:11342667
- Thbs1 (thrombospondin 1): Thbs1<tm1Hyn>/Thbs1<tm1Hyn> PMID:19700744
- Timmdc1 (translocase of inner mitochondrial membrane domain containing 1): Timmdc1<Gt(OST407011)Lex>/Timmdc1<+>
- Tlr7 (toll-like receptor 7): Tlr7<em2Anu>/Tlr7<em2Anu> PMID:35477763; Tlr7<em2Anu>/Tlr7<+> PMID:35477763; Tlr7<em2Anu>/Y PMID:35477763
- Tmem127 (transmembrane protein 127): Tmem127<tm1(KOMP)Wtsi>/Tmem127<tm1(KOMP)Wtsi>
- Tnf (tumor necrosis factor): Tnf<tm2Gkl>/Tnf<+> PMID:18854186
- Tnfaip3 (tumor necrosis factor, alpha-induced protein 3): Tnfaip3<tm3.1Ama>/Tnfaip3<tm3.1Ama> PMID:23602765; Tnfaip3<tm4.1Ama>/Tnfaip3<tm4.1Ama> PMID:23602765
- Tnfrsf21 (tumor necrosis factor receptor superfamily, member 21): Tnfrsf21<tm1Vmd>/Tnfrsf21<tm1Vmd> PMID:11714751
- Tom1l2 (target of myb1-like 2 (chicken)): Tom1l2<Gt(XG909)Byg>/Tom1l2<Gt(XG909)Byg> PMID:18343975
- Trex1 (three prime repair exonuclease 1): Trex1<tm1.1Fwpe>/Trex1<tm1.1Fwpe> PMID:25848017; Trex1<tm1.1Fwpe>/Trex1<+> PMID:25848017
- Trim30a (tripartite motif-containing 30A): Trim30a<tm1Yjk>/Trim30a<tm1Yjk> PMID:24756037
- Usp17lc (ubiquitin specific peptidase 17-like C): Usp17lc<tm1Khb>/Usp17lc<+> PMID:22984479
- Usp42 (ubiquitin specific peptidase 42): Usp42<tm2a(EUCOMM)Wtsi>/Usp42<tm2a(EUCOMM)Wtsi> PMID:24652767
- Vtcn1 (V-set domain containing T cell activation inhibitor 1): Vtcn1<tm1Xxz>/Vtcn1<tm1Xxz> PMID:21727190
- Wdr41 (WD repeat domain 41): Wdr41<m2Btlr>/Wdr41<m2Btlr> PMID:30442666; Wdr41<m1Btlr>/Wdr41<m1Btlr> PMID:30442666
- Xrcc5 (X-ray repair complementing 5): Xrcc5<m1Btlr>/Xrcc5<m1Btlr>
- Zc3h12c (zinc finger CCCH type containing 12C): Zc3h12c<tm2d(EUCOMM)Hmgu>/Zc3h12c<tm2d(EUCOMM)Hmgu> PMID:31126966

Further genes annotated to more specific terms (86):
Ackr4, Adcyap1, Arpc1b, Atm, B2m, Bach2, Bcl3, Bsg, C9orf72, Casp8, Cd22, Ctla4, Ctsl, Cttnbp2, Cxcr2, Dck, Dclre1c, Diaph1, Dicer1, Dock2, Dusp14, Entpd7, Fas, Fbxo7, Foxn4,
Hbs1l, Id3, Ier3, Il17b, Il27, Il9r, Inpp5d, Itgb2, Itk, Krt1, Lair1, Lepr, Lgals9, Lig4, Lmbr1l, Ltn1, Mbd2, Mir155, Mirc33, Mmp20, Mmp9, Ncf2, Nckap1l, Ndfip1, Nfil3,
Nlrp3, Nup210, Pax5, Pclaf, Pdcd1, Pik3r1, Pnp, Polb, Ppp3cb, Ptpn13, Ptpn6, Ptprc, Rac2, Rasgrp1, Reg3g, Rorc, Sack1h, Siglecg, Siglech, Sik3, Spred1, Stk4, Tap1, Tbx21, Tcf12,
Themis, Tnfrsf9, Tnfsf12, Tnip1, Trp53bp1, Unc93b1, Vav1, Vsig4, Zap70, Zc3h12d, Zscan10
